Organism: Caenorhabditis elegans
Source: Gene Ontology annotations
Aspect: molecular function
Evidence codes: IBA biological aspect of ancestor

Genes annotated directly (1):
- fdps-1 (Farnesyl pyrophosphate synthase): enables, IBA

GO term: dimethylallyltranstransferase activity
Catalysis of the reaction: dimethylallyl diphosphate + isopentenyl diphosphate = (2E)-geranyl diphosphate + diphosphate.
Identifier: GO:0004161
Synonyms: dimethylallyltransferase activity; geranyl diphosphate synthase activity
Parent terms: is a prenyl diphosphate synthase activity
